Organism: Homo sapiens
Source: miEAA, NPInter mature

microRNAs (20):
hsa-miR-370-3p, hsa-miR-544b, hsa-miR-154-3p, hsa-miR-374b-3p, hsa-miR-1976, hsa-miR-3184-5p, hsa-miR-944, hsa-miR-940, hsa-miR-1184, hsa-miR-374a-3p, hsa-miR-3179, hsa-miR-765, hsa-miR-1246, hsa-miR-486-3p, hsa-miR-384, hsa-miR-17-3p, hsa-miR-423-3p, hsa-miR-3182, hsa-miR-1205, hsa-miR-657

microRNA set: BMP2
